Gene set: urocortin
Species: Homo sapiens
Database: Harmonizome dataset GeneRIF Biological Term Annotations
Set type: biological term
Association: gene-biological term associations from literature-supported statements describing functions of genes
Measurement: association by literature curation

Genes (9):
- UCN3 (urocortin 3)
- CRHR2 (corticotropin releasing hormone receptor 2)
- CRH (corticotropin releasing hormone)
- CTNNB1 (catenin beta 1)
- CRHR1 (corticotropin releasing hormone receptor 1)
- UCN2 (urocortin 2)
- UTS2 (urotensin 2)
- CDH5 (cadherin 5)
- UCN (urocortin)
